YWHAQ (Homo sapiens): relations recorded in curated interaction databases (part 2 of 2)

YWHAQ interacts with MIS12 (BioGRID) [PMID 35271311]; MLXIP (IntAct/BioGRID) [PMID 36931259]; MLXIPL (IntAct/BioGRID) [PMID 36931259]; MOB3C (BioGRID) [PMID 37536630]; MPHOSPH9 (IntAct/BioGRID) [PMID 36931259]; MPL (BioGRID) [PMID 22649097]; MPRIP (IntAct/BioGRID) [PMID 15161933, 15324660, 17353931, 21988832, 28514442, 33961781 and 2 more]; MRPS27 (BioGRID) [PMID 15161933]; MS4A1 (BioGRID) [PMID 35271311]; MST1R (IntAct/BioGRID/HPRD) [PMID 12919677, 14505491]; MTCL2 (IntAct/BioGRID) [PMID 36931259]; MTMR12 (IntAct/BioGRID) [PMID 36931259]; MTMR4 (IntAct/BioGRID) [PMID 28514442, 28675297, 33961781, 36931259]; MTNR1B (IntAct/BioGRID/HPRD) [PMID 17215244, 26514267]; MTOR (BIND/IntAct/BioGRID/HPRD) [PMID 10664457, 15161933, 35271311, 36931259]; MTREX (IntAct/BioGRID) [PMID 36931259]; MTSS2 (IntAct/BioGRID) [PMID 36931259]; MTUS1 (IntAct/BioGRID) [PMID 36931259]; MTX2 (IntAct/BioGRID) [PMID 26496610]; MYC (IntAct/BioGRID) [PMID 17314511, 29467282, 35013218]; MYCBP (BioGRID) [PMID 23444366]; MYCBP2 (IntAct/BioGRID) [PMID 15161933, 23444366, 35271311, 36931259]; MYCN (BioGRID) [PMID 35013218]; MYH11 (BioGRID) [PMID 20618440]; MYH13 (BioGRID) [PMID 20618440].
YWHAQ interacts with MYH2 (BioGRID) [PMID 20618440]; MYH7 (BioGRID) [PMID 20618440]; MYH9 (BioGRID) [PMID 20618440, 35831314]; MYL12B (BioGRID) [PMID 20618440]; MYL3 (BioGRID) [PMID 20618440]; MYLK2 (IntAct/BioGRID) [PMID 20618440, 31980649]; MYO9A (IntAct/BioGRID) [PMID 36931259]; N4BP3 (IntAct/BioGRID) [PMID 36931259]; NAA40 (BioGRID) [PMID 33916271]; NADK (IntAct/BioGRID) [PMID 15161933, 28514442, 33961781, 36931259]; NAV1 (IntAct/BioGRID) [PMID 36931259]; NAV2 (IntAct/BioGRID) [PMID 36931259]; NCF1 (IntAct/BioGRID) [PMID 30833792]; NCKAP1 (BioGRID) [PMID 35271311]; NCKAP5L (IntAct/BioGRID) [PMID 36931259]; NCKIPSD (IntAct/BioGRID) [PMID 36931259]; NCL (BioGRID) [PMID 15161933]; NCOA1 (BioGRID) [PMID 11266503]; NCOA3 (BioGRID) [PMID 11266503]; NCOA6 (IntAct/BioGRID) [PMID 36931259]; NDE1 (BioGRID) [PMID 15161933]; NECTIN2 (IntAct/BioGRID) [PMID 36931259]; NEDD4 (BioGRID) [PMID 31357244]; NEDD4L (IntAct/BioGRID) [PMID 21900244, 23444366, 34294877, 36931259]; NEDD8 (IntAct/BioGRID) [PMID 21145461].
YWHAQ interacts with NEK1 (IntAct/BioGRID) [PMID 28514442, 33961781, 36931259]; NELFB (IntAct/BioGRID) [PMID 36931259]; NELFE (IntAct/BioGRID) [PMID 36931259]; NF1 (IntAct/BioGRID) [PMID 36931259]; NFATC1 (BioGRID) [PMID 15161933]; NFATC2 (BioGRID/HPRD) [PMID 8943202, 10611249, 27637333]; NFATC3 (IntAct/BioGRID) [PMID 36931259]; NFATC4 (IntAct/HPRD) [PMID 10611249]; NFKB1 (IntAct/BioGRID) [PMID 21988832]; NFX1 (BioGRID) [PMID 31059266]; NHERF1 (BioGRID) [PMID 22863883]; NHS (IntAct/BioGRID) [PMID 36931259]; NHSL1 (IntAct/BioGRID) [PMID 36931259]; NHSL3 (IntAct/BioGRID) [PMID 36931259]; NIF3L1 (BioGRID) [PMID 15163635]; NKD2 (BioGRID) [PMID 33961781]; NLRP7 (BioGRID) [PMID 33838681]; NME1 (IntAct/BioGRID) [PMID 31980649]; NME7 (BioGRID) [PMID 15161933]; NMI (BioGRID) [PMID 35831314]; NOLC1 (BioGRID) [PMID 15161933]; NOS2 (BioGRID) [PMID 23438482]; NPM1 (BioGRID) [PMID 15161933, 20618440]; NRBP1 (BioGRID) [PMID 35831314]; NRIP1 (BioGRID) [PMID 11266503].
YWHAQ interacts with NTRK1 (BioGRID) [PMID 25921289]; NUB1 (IntAct/BioGRID) [PMID 36931259]; NUDCD2 (BioGRID) [PMID 32665550]; NUMA1 (BioGRID) [PMID 15161933]; NUMB (IntAct/BioGRID) [PMID 36931259]; NUMBL (IntAct/BioGRID) [PMID 36931259]; OBSL1 (BioGRID) [PMID 24711643, 31343991]; OPTN (IntAct/BioGRID) [PMID 21903422]; OSBPL3 (IntAct/BioGRID) [PMID 28514442, 33961781, 36931259]; OSBPL6 (IntAct/BioGRID) [PMID 28514442, 33961781]; OTOG (IntAct/BioGRID) [PMID 36931259]; OTUB1 (IntAct) [PMID 26752685]; OTUD7A (IntAct/BioGRID) [PMID 36931259]; P3H4 (BioGRID) [PMID 20618440]; P4HB (BioGRID) [PMID 31536960]; PABIR1 (IntAct/BioGRID) [PMID 36931259]; PABIR2 (IntAct/BioGRID) [PMID 28514442, 33961781, 36931259]; PABPC4 (BioGRID) [PMID 15161933, 26344197]; PABPN1 (BioGRID) [PMID 15161933]; PACS2 (IntAct/BioGRID) [PMID 28514442, 33961781]; PAK4 (IntAct/BioGRID) [PMID 15161933, 17353931, 28514442, 32707033, 33961781, 35271311 and 1 more]; PAK5 (IntAct/BioGRID) [PMID 32707033]; PAK6 (IntAct/BioGRID) [PMID 17353931, 32707033]; PAN3 (IntAct/BioGRID) [PMID 36931259]; PANK1 (BioGRID) [PMID 15161933].
YWHAQ interacts with PANK2 (IntAct/BioGRID) [PMID 17353931, 28514442, 33961781, 36931259]; PANK3 (IntAct/BioGRID) [PMID 36931259]; PARD3 (IntAct/BioGRID) [PMID 28514442, 33961781, 35271311, 36931259]; PARD3B (IntAct/BioGRID) [PMID 36931259]; PARD6B (IntAct/BioGRID) [PMID 26496610]; PARK7 (IntAct/BioGRID) [PMID 29128334]; PARP8 (IntAct/BioGRID) [PMID 36931259]; PC (IntAct/BioGRID) [PMID 36931259]; PCBP1 (BioGRID) [PMID 27684187]; PCDH7 (BioGRID) [PMID 36762613]; PCK1 (BioGRID) [PMID 21726808]; PCM1 (IntAct/BioGRID) [PMID 15161933, 36931259]; PCNA (IntAct) [PMID 26030842]; PDCD4 (BioGRID) [PMID 35831314]; PDCD6 (BioGRID) [PMID 15161933]; PDE3A (BioGRID) [PMID 15161933, 23444366]; PDE3B (BioGRID) [PMID 22649097]; PDE4B (BioGRID) [PMID 34039624]; PDE6D (DIP) [PMID 26455799]; PDE7B (BioGRID) [PMID 33961781]; PDK1 (HPRD) [PMID 19010391]; PDPK1 (IntAct/BioGRID/HPRD) [PMID 12177059, 19010391, 36736316]; PDXK (BioGRID) [PMID 15161933]; PEAK1 (IntAct/BioGRID) [PMID 36931259]; PFDN2 (BioGRID) [PMID 35831314].
YWHAQ interacts with PFKFB2 (IntAct/BioGRID/HPRD) [PMID 12853467, 28514442, 33961781, 35271311, 36931259]; PFKFB3 (IntAct/BioGRID) [PMID 28514442, 33961781]; PFKFB4 (IntAct/BioGRID) [PMID 28514442, 33961781]; PFKL (BioGRID) [PMID 15161933]; PFKP (IntAct/BioGRID) [PMID 36931259]; PFN1 (BioGRID) [PMID 15161933]; PGD (BioGRID) [PMID 22863883]; PGK1 (BioGRID) [PMID 15161933, 26344197]; PGRMC2 (HPRD) [PMID 15163635]; PHACTR2 (IntAct/BioGRID) [PMID 36931259]; PHACTR4 (IntAct/BioGRID) [PMID 28514442, 33961781, 36931259]; PHB1 (BioGRID) [PMID 27025967]; PHLDB1 (IntAct/BioGRID) [PMID 36931259]; PHLDB2 (IntAct/BioGRID) [PMID 15161933, 28514442, 33961781, 36931259]; PI4KB (IntAct/BioGRID/HPRD) [PMID 15324660, 16912074, 17353931, 28514442, 33961781, 35271311 and 1 more]; PIH1D1 (BioGRID) [PMID 28515276]; PIK3C2A (IntAct/BioGRID) [PMID 36931259]; PIK3C2B (IntAct/BioGRID) [PMID 15161933, 28514442, 33961781, 36931259]; PIK3C3 (BioGRID) [PMID 7479742]; PIK3CB (IntAct/HPRD) [PMID 7479742]; PIK3R2 (BioGRID) [PMID 7479742]; PINK1 (BioGRID) [PMID 31300519]; PITPNC1 (IntAct) [PMID 26977884]; PKHD1 (BioGRID) [PMID 33961781, 35271311, 36931259]; PKM (BioGRID) [PMID 15161933].
YWHAQ interacts with PKP2 (IntAct/BioGRID) [PMID 12941695, 28514442, 36931259]; PLCH1 (IntAct/BioGRID) [PMID 28514442, 33961781, 36931259]; PLEC (IntAct/BioGRID) [PMID 36931259]; PLEKHA1 (IntAct/BioGRID) [PMID 36931259]; PLEKHA2 (IntAct/BioGRID) [PMID 19786618, 36931259]; PLEKHA3 (IntAct/BioGRID) [PMID 36931259]; PLEKHA4 (BioGRID) [PMID 31091453]; PLEKHA5 (IntAct/BioGRID) [PMID 36931259]; PLEKHA7 (IntAct/BioGRID) [PMID 23444366, 28514442, 33961781, 36931259]; PLEKHG3 (IntAct/BioGRID) [PMID 36931259]; PLEKHG5 (IntAct/BioGRID) [PMID 28514442, 33961781]; PLEKHM3 (IntAct/BioGRID) [PMID 28514442, 33961781, 36931259]; PLG (IntAct/BioGRID) [PMID 28514442, 33961781]; PLK4 (IntAct/BioGRID) [PMID 28514442, 33961781]; PNKP (IntAct/BioGRID) [PMID 17353931]; POTEF (IntAct/BioGRID) [PMID 36931259]; PPFIA1 (IntAct/BioGRID) [PMID 28514442, 33961781, 35831314, 36931259]; PPFIBP1 (IntAct/BioGRID) [PMID 15161933, 17353931, 28514442, 33961781, 35271311, 36931259]; PPFIBP2 (IntAct/BioGRID) [PMID 28514442, 33961781]; PPIP5K2 (IntAct/BioGRID) [PMID 28514442, 33961781]; PPM1A (IntAct/BioGRID) [PMID 36931259]; PPM1H (IntAct/BioGRID) [PMID 27880917, 36931259]; PPP1CC (IntAct) [PMID 27913189]; PPP1R12A (IntAct/BioGRID) [PMID 36931259]; PPP1R12C (IntAct/BioGRID) [PMID 36931259].
YWHAQ interacts with PPP1R3D (IntAct/BioGRID) [PMID 28514442, 33961781]; PPP1R3E (IntAct/BioGRID) [PMID 36931259]; PPP2R5A (BioGRID) [PMID 33961781]; PPP2R5B (BioGRID) [PMID 33961781]; PPP2R5E (BioGRID) [PMID 35831314]; PPP4R3B (BioGRID) [PMID 22863883]; PPP4R4 (IntAct/BioGRID) [PMID 36931259]; PPP5C (IntAct/BioGRID) [PMID 28330616]; PPP6C (BioGRID) [PMID 27684187]; PPT1 (BioGRID) [PMID 26217791]; PRDX1 (BioGRID) [PMID 15161933]; PRKACB (BioGRID) [PMID 36736316]; PRKCA (BioGRID) [PMID 36736316]; PRKCE (IntAct/BioGRID) [PMID 31980649]; PRKCI (IntAct/BioGRID) [PMID 36931259]; PRKCQ (BioGRID) [PMID 8816492]; PRKCZ (BioGRID) [PMID 10620507]; PRKD1 (IntAct/BioGRID/HPRD) [PMID 10092600, 10831594, 31980649]; PRKD2 (IntAct/BioGRID) [PMID 26496610]; PRKDC (BioGRID) [PMID 15161933, 20618440]; PRKN (BioGRID) [PMID 32929329, 35256949]; PRMT1 (BioGRID) [PMID 34728620]; PRMT5 (IntAct/HPRD) [PMID 15324660]; PRNP (BioGRID) [PMID 28900035]; PRPF31 (IntAct/BioGRID) [PMID 36931259].
YWHAQ interacts with PRPF4 (BioGRID) [PMID 35831314]; PRPF8 (BioGRID) [PMID 28515276]; PRR5 (IntAct/BioGRID) [PMID 28514442, 33961781, 36931259]; PSD3 (IntAct/BioGRID) [PMID 36931259]; PSMA3 (BioGRID) [PMID 20086099]; PSMD1 (BioGRID) [PMID 35831314]; PSMD11 (BioGRID) [PMID 35831314]; PSME3 (BioGRID) [PMID 15161933]; PTOV1 (IntAct/BioGRID) [PMID 28514442, 33961781, 34654719, 36931259]; PTPDC1 (IntAct/BioGRID) [PMID 27432908, 27880917]; PTPN13 (IntAct/BioGRID) [PMID 36931259]; PTPN14 (IntAct/BioGRID) [PMID 36931259]; PTPN3 (IntAct/BioGRID) [PMID 15161933, 27432908, 27880917, 28330616, 28514442, 28675297 and 2 more]; PTPN4 (IntAct/BioGRID) [PMID 27432908, 27880917, 28330616, 28675297]; PUM1 (IntAct/BioGRID) [PMID 36931259]; R3HDM1 (IntAct/BioGRID) [PMID 28514442, 33961781, 35271311, 36931259]; R3HDM2 (IntAct/BioGRID) [PMID 28514442, 33961781]; RAB11FIP1 (IntAct/BioGRID) [PMID 36931259]; RAB11FIP2 (IntAct/BioGRID) [PMID 35271311, 36931259]; RAB1A (BioGRID) [PMID 33961781]; RAB40B (BioGRID) [PMID 33999101]; RABEP1 (IntAct/BioGRID) [PMID 17353931, 28514442, 33961781, 36931259]; RABGEF1 (IntAct/BioGRID) [PMID 36931259]; RACGAP1 (IntAct/BioGRID) [PMID 28514442, 33961781, 35271311]; RAE1 (BioGRID) [PMID 23444366].
YWHAQ interacts with RAF1 (IntAct/BioGRID) [PMID 7479742, 7760835, 8663231, 10620507, 10757792, 11697890 and 13 more]; RAI14 (IntAct/BioGRID/HPRD) [PMID 15324660, 17353931, 28514442, 33961781, 35271311]; RALGAPA1 (IntAct/BioGRID) [PMID 36931259]; RALGPS2 (IntAct/BioGRID) [PMID 28514442, 33961781, 35271311, 36931259]; RALY (BioGRID) [PMID 20618440]; RAP1GAP (IntAct/BioGRID/HPRD) [PMID 10854065, 36931259]; RAPGEF2 (IntAct/BioGRID) [PMID 36931259]; RAPGEF6 (IntAct/BioGRID) [PMID 36931259]; RARA (BioGRID) [PMID 15161933, 20618440]; RASAL2 (IntAct/BioGRID) [PMID 28514442, 33961781, 35271311, 36931259]; RASGRP3 (IntAct/BioGRID) [PMID 17353931]; RASSF2 (IntAct/BioGRID) [PMID 24255178, 36931259]; RASSF8 (IntAct/BioGRID) [PMID 36931259]; RBM14 (IntAct/BioGRID) [PMID 36931259]; RBM39 (BioGRID) [PMID 28302793]; RBM7 (IntAct/BioGRID) [PMID 36931259]; RC3H1 (BioGRID) [PMID 30209976]; RCOR3 (IntAct/BioGRID) [PMID 21988832]; RECQL4 (BioGRID) [PMID 29229926]; REEP3 (IntAct/BioGRID) [PMID 28514442, 33961781, 36931259]; REEP4 (IntAct/BioGRID) [PMID 28514442, 33961781, 35271311, 36931259]; REM1 (BioGRID/HPRD) [PMID 10441394]; RET (BioGRID) [PMID 15161933, 36931259]; RFC1 (BioGRID) [PMID 15161933]; RFX7 (IntAct/BioGRID) [PMID 28514442, 33961781, 36931259].
YWHAQ interacts with RGL2 (IntAct/BioGRID) [PMID 36931259]; RGS12 (IntAct/BioGRID) [PMID 36931259]; RGS3 (IntAct/HPRD) [PMID 10862767, 16160139]; RGS7 (HPRD) [PMID 10862767]; RHOA (BioGRID) [PMID 31871319]; RICTOR (IntAct/BioGRID) [PMID 28514442, 33961781, 36931259]; RIN3 (IntAct/BioGRID) [PMID 32552912]; RIPK2 (BioGRID) [PMID 34152391]; RIPK4 (IntAct/BioGRID) [PMID 26972000]; RMDN3 (BioGRID) [PMID 23444366, 32877691]; RNASE2 (BioGRID) [PMID 15161933]; RNASEH2B (IntAct/BioGRID) [PMID 26496610]; RND3 (IntAct) [PMID 23622247]; RNF11 (BioGRID) [PMID 16123141]; RNF115 (BioGRID) [PMID 35343654]; RNF138 (BioGRID) [PMID 27684187]; RNF20 (BioGRID) [PMID 23444366]; RNF43 (BioGRID) [PMID 35676246]; RNF8 (BioGRID) [PMID 35831895]; RNH1 (BioGRID) [PMID 35831314]; ROR2 (IntAct/BioGRID) [PMID 36931259]; RPL10A (BioGRID) [PMID 15161933]; RPL15 (BioGRID) [PMID 15161933]; RPL19 (BioGRID) [PMID 15161933]; RPL21 (BioGRID) [PMID 17353931].
YWHAQ interacts with RPL23 (DIP) [PMID 26455799]; RPL7 (BioGRID) [PMID 15161933]; RPLP0 (BioGRID) [PMID 15161933]; RPLP2 (BioGRID) [PMID 15161933]; RPS10 (BioGRID) [PMID 35831314]; RPS27A (DIP) [PMID 26455799]; RPS3 (BioGRID) [PMID 15161933, 20618440]; RPS6KA1 (BioGRID) [PMID 36736316]; RPS6KA3 (BioGRID) [PMID 36736316]; RPS6KA4 (BioGRID) [PMID 36736316]; RPS6KB2 (BioGRID) [PMID 25324306]; RPTOR (BioGRID) [PMID 18439900]; RRAS2 (BioGRID) [PMID 35271311]; RTCB (IntAct/BioGRID) [PMID 36931259]; RTKN (IntAct/BioGRID) [PMID 36931259]; RUFY1 (BioGRID) [PMID 36282215]; RUSC2 (IntAct/BioGRID) [PMID 36931259]; RUVBL2 (BioGRID) [PMID 15161933]; SAMD11 (IntAct/BioGRID) [PMID 36931259]; SAMD4A (IntAct/BioGRID) [PMID 28514442, 30833792, 33961781, 36931259]; SAMD4B (IntAct/BioGRID) [PMID 15324660, 17353931, 28514442, 29395067, 33961781, 35271311 and 1 more]; SAMSN1 (BioGRID) [PMID 20478393]; SASH1 (IntAct/BioGRID) [PMID 28514442, 33961781, 36931259]; SBF1 (IntAct/BioGRID) [PMID 36931259]; SCRIB (IntAct/BioGRID) [PMID 36931259].
YWHAQ interacts with SDHA (IntAct/BioGRID) [PMID 29128334]; SEC23B (IntAct/BioGRID) [PMID 36931259]; SEC24A (IntAct/BioGRID) [PMID 36931259]; SERPINA1 (IntAct/BioGRID) [PMID 28514442, 33961781]; SFN (IntAct/BioGRID) [PMID 20618440, 26186194, 28514442, 33961781]; SGK1 (BioGRID) [PMID 15650334]; SH2D3A (BioGRID) [PMID 33961781]; SH3BP2 (IntAct/HPRD) [PMID 12501243]; SH3BP4 (IntAct/BioGRID) [PMID 17353931, 28514442, 33761321, 33961781, 36931259]; SH3BP5L (IntAct/BioGRID) [PMID 28514442, 33961781]; SH3D19 (IntAct/BioGRID) [PMID 36931259]; SH3PXD2A (IntAct/BioGRID) [PMID 28514442, 33961781, 35271311, 36931259]; SH3RF1 (IntAct/BioGRID) [PMID 36931259]; SHCBP1 (BioGRID) [PMID 35271311]; SHROOM1 (IntAct/BioGRID) [PMID 28514442, 33961781]; SHROOM3 (IntAct/BioGRID) [PMID 28514442, 33961781, 36931259]; SHTN1 (IntAct/BioGRID) [PMID 36931259]; SIK1 (IntAct/BioGRID) [PMID 32707033, 36736316]; SIK2 (IntAct/BioGRID) [PMID 22462548, 29211348, 36931259]; SIK3 (IntAct/BioGRID) [PMID 22588126, 36931259]; SIPA1 (IntAct/BioGRID) [PMID 28514442, 33961781]; SIPA1L1 (IntAct/BioGRID) [PMID 28514442, 33961781, 36931259]; SIPA1L2 (IntAct/BioGRID) [PMID 28514442, 33961781, 36931259]; SIPA1L3 (IntAct/BioGRID) [PMID 23444366, 28514442, 33961781, 36931259]; SIRT6 (BioGRID) [PMID 34244565].
YWHAQ interacts with SKIC8 (BioGRID) [PMID 15161933]; SLAIN2 (IntAct) [PMID 28514442]; SLC16A11 (IntAct) [PMID 28666119]; SLC25A1 (BioGRID) [PMID 27684187]; SLC27A2 (BioGRID) [PMID 15161933]; SLC4A7 (IntAct/BioGRID) [PMID 28514442, 33961781, 36931259]; SLC8A1 (HPRD) [PMID 16679322]; SLC8A2 (HPRD) [PMID 16679322]; SLC8A3 (HPRD) [PMID 16679322]; SLFN11 (BioGRID) [PMID 33863777]; SLK (BioGRID) [PMID 35831314]; SMAD9 (BIND/IntAct/BioGRID/HPRD) [PMID 15231748]; SMS (BioGRID) [PMID 22863883]; SMTNL2 (IntAct/BioGRID) [PMID 28514442, 33961781]; SMURF1 (BioGRID) [PMID 23444366]; SNAI1 (BioGRID) [PMID 29331416]; SNCA (BioGRID) [PMID 15280438]; SNRPD1 (BioGRID) [PMID 26344197, 35831314]; SNRPE (BioGRID) [PMID 15161933]; SNX2 (IntAct/BioGRID) [PMID 36931259]; SOAT1 (IntAct/BioGRID) [PMID 29128334]; SOCS3 (IntAct/BioGRID) [PMID 25814554]; SOCS6 (BioGRID) [PMID 28883622]; SOD1 (IntAct/BioGRID) [PMID 29128334]; SORBS1 (IntAct/BioGRID) [PMID 36931259].
YWHAQ interacts with SORBS2 (IntAct/BioGRID) [PMID 36931259]; SPAG9 (BioGRID) [PMID 35831314]; SPARC (BioGRID) [PMID 31536960]; SPATA13 (IntAct/BioGRID) [PMID 28514442, 33961781]; SPATA18 (IntAct/BioGRID) [PMID 36931259]; SPECC1 (IntAct/BioGRID) [PMID 36931259]; SPECC1L (IntAct/BioGRID) [PMID 28514442, 33961781]; SPEG (IntAct/BioGRID) [PMID 23444366, 28514442, 33961781]; SPG11 (IntAct) [PMID 36096339]; SPIRE1 (IntAct/BioGRID) [PMID 17353931, 28514442, 33961781]; SPIRE2 (IntAct/BioGRID) [PMID 28514442, 33961781, 36931259]; SPOP (BioGRID) [PMID 32905556]; SPR (BioGRID) [PMID 15161933]; SPTA1 (BioGRID) [PMID 15161933]; SPTB (BioGRID) [PMID 15161933]; SRGAP1 (IntAct/BioGRID) [PMID 28514442, 33961781]; SRGAP2 (IntAct/BioGRID) [PMID 28514442, 33961781, 35271311, 36931259]; SRSF1 (IntAct/BioGRID) [PMID 17353931]; SRSF10 (IntAct/BioGRID) [PMID 17353931]; SRSF12 (IntAct/BioGRID) [PMID 28514442, 33961781]; SRSF3 (IntAct/BioGRID/HPRD) [PMID 15324660, 17353931]; SRSF6 (IntAct/BioGRID) [PMID 17353931]; SRSF7 (IntAct) [PMID 17353931]; SSBP1 (BioGRID) [PMID 15161933]; SSH1 (IntAct/BioGRID) [PMID 15660133, 19371722, 27432908, 28675297].
YWHAQ interacts with SSH2 (IntAct/BioGRID) [PMID 36931259]; SSX2IP (IntAct/BioGRID) [PMID 21988832, 36931259]; STAM2 (IntAct/BioGRID) [PMID 36931259]; STARD9 (IntAct/BioGRID) [PMID 36931259]; STAU1 (BioGRID) [PMID 23125841]; STIP1 (BioGRID) [PMID 33239621]; STK3 (BioGRID) [PMID 36736316]; STK4 (BioGRID) [PMID 36736316]; STOX2 (IntAct/BioGRID) [PMID 36931259]; STUB1 (BioGRID) [PMID 29511337]; SUCO (IntAct/BioGRID) [PMID 28514442, 33961781]; SUMO2 (BioGRID) [PMID 32786267]; SUPT4H1 (IntAct/BioGRID) [PMID 36931259]; SVIL (IntAct/BioGRID) [PMID 36931259]; SYDE1 (IntAct/BioGRID) [PMID 36931259]; SYDE2 (IntAct/BioGRID) [PMID 28514442, 33961781, 36931259]; SYNJ2 (IntAct/BioGRID) [PMID 36931259]; SYNRG (IntAct/BioGRID) [PMID 36931259]; TAB1 (IntAct/BioGRID) [PMID 36931259]; TAB2 (IntAct/BioGRID) [PMID 36931259]; TAB3 (IntAct/BioGRID) [PMID 36931259]; TANC1 (IntAct/BioGRID) [PMID 36931259]; TANC2 (IntAct/BioGRID) [PMID 36931259]; TAOK1 (IntAct/BioGRID) [PMID 28514442, 33961781]; TBC1D1 (IntAct/BioGRID) [PMID 28514442, 33961781, 36931259].
YWHAQ interacts with TBC1D4 (IntAct/BioGRID) [PMID 23444366, 28514442, 33961781, 35271311, 36931259]; TBC1D5 (IntAct/BioGRID) [PMID 36931259]; TBCD (BioGRID) [PMID 35831314]; TCP1 (BioGRID) [PMID 15161933]; TERT (BioGRID/HPRD) [PMID 10835362]; TESK2 (IntAct/BioGRID) [PMID 28514442, 32707033, 33961781, 36931259]; TET1 (IntAct/BioGRID) [PMID 36931259]; TET2 (IntAct/BioGRID) [PMID 23353889, 29735542, 36931259]; TFCP2 (BioGRID) [PMID 31501420]; TFE3 (IntAct/BioGRID) [PMID 28514442, 33961781]; TFEB (BioGRID) [PMID 23444366, 33961781]; TGFB1 (BioGRID) [PMID 27684187]; TGIF2LY (BioGRID) [PMID 20618440]; TGM2 (BioGRID) [PMID 22863883, 35831314]; TH (BioGRID) [PMID 23444366]; THRA (BioGRID) [PMID 11266503]; TIAM1 (IntAct/BioGRID) [PMID 28514442, 33961781, 35271311, 36931259]; TICRR (BioGRID) [PMID 35271311]; TJP1 (IntAct/BioGRID) [PMID 36931259]; TJP2 (IntAct/BioGRID) [PMID 17353931, 26344197]; TLN1 (BioGRID) [PMID 15161933]; TMCC1 (IntAct/BioGRID) [PMID 36931259]; TMCC3 (IntAct/BioGRID) [PMID 36931259]; TMEM102 (IntAct/BioGRID) [PMID 36931259]; TMIGD3 (BioGRID) [PMID 15324660].
YWHAQ interacts with TMPO (BioGRID) [PMID 28902428]; TNF (BioGRID) [PMID 15014438]; TNFAIP3 (BioGRID) [PMID 25165885]; TNFSF13B (IntAct/BioGRID) [PMID 30833792]; TNK1 (IntAct/BioGRID) [PMID 25852190, 32707033]; TNS3 (IntAct/BioGRID) [PMID 36931259]; TP53 (IntAct) [PMID 22653443]; TP53BP2 (IntAct/BioGRID) [PMID 15161933, 36931259]; TPD52 (BioGRID) [PMID 23444366]; TPD52L1 (IntAct/BioGRID) [PMID 23444366, 36931259]; TPD52L2 (BioGRID) [PMID 23444366]; TPI1 (BioGRID) [PMID 15161933]; TPM1 (IntAct/BioGRID) [PMID 20618440, 36931259]; TPR (HPRD) [PMID 12513910]; TRAF6 (BioGRID) [PMID 28024152]; TRAK1 (IntAct/BioGRID) [PMID 36931259]; TRAPPC1 (BioGRID) [PMID 35271311]; TRAPPC11 (BioGRID) [PMID 35271311]; TRAPPC14 (IntAct) [PMID 28514442]; TRAPPC2 (BioGRID) [PMID 35271311]; TRAPPC2B (BioGRID) [PMID 35271311]; TRIM25 (IntAct/BioGRID) [PMID 22810585, 29117863, 31710640]; TRIM28 (BioGRID) [PMID 15161933]; TRIM31 (BioGRID) [PMID 34650049]; TRIM32 (BioGRID) [PMID 23444366].
YWHAQ interacts with TRIM37 (BioGRID) [PMID 33194618]; TRIM4 (BioGRID) [PMID 35843886]; TRIM42 (IntAct/BioGRID) [PMID 25416956, 31515488]; TRIM59 (BioGRID) [PMID 30585270]; TRIM67 (BioGRID) [PMID 36215168]; TRIP11 (IntAct/BioGRID) [PMID 36931259]; TRIP12 (IntAct/BioGRID) [PMID 35831314, 36931259]; TRPM7 (IntAct/BioGRID) [PMID 36931259]; TSC1 (BIND/IntAct/BioGRID/HPRD) [PMID 12176984, 12364343, 28514442, 33961781]; TSC2 (BIND/IntAct/BioGRID/HPRD) [PMID 12176984, 12364343, 12438239, 15161933, 17353931, 20618440 and 3 more]; TTC28 (IntAct/BioGRID) [PMID 36931259]; TTN (BioGRID) [PMID 20618440]; TUBA1A (IntAct/BioGRID) [PMID 15161933, 27291054]; TUBA1C (BioGRID) [PMID 20618440]; TUBA3C (IntAct/BioGRID/HPRD) [PMID 15324660]; TUBA3D (IntAct/HPRD) [PMID 15324660]; TUBB (BioGRID) [PMID 15161933]; TUBB2A (BioGRID) [PMID 20618440]; TUBB3 (IntAct) [PMID 27291054]; TUBB4B (BioGRID) [PMID 35271311]; TUBGCP3 (BioGRID) [PMID 23443559]; TUT1 (BioGRID) [PMID 20618440]; TXNDC5 (BioGRID) [PMID 22863883]; TXNDC9 (BioGRID) [PMID 26344197]; UACA (IntAct/BioGRID) [PMID 28514442, 33961781].
YWHAQ interacts with UAP1 (IntAct/BioGRID) [PMID 36931259]; UBA52 (DIP) [PMID 26455799]; UBAP2 (IntAct/BioGRID) [PMID 36931259]; UBB (DIP) [PMID 26455799]; UBC (DIP/BioGRID) [PMID 26455799, 27182664]; UBE2L6 (BioGRID) [PMID 27684187]; UBE2M (BioGRID) [PMID 28581483]; UBE2V1 (BioGRID) [PMID 22863883]; UBFD1 (BioGRID) [PMID 22863883]; UBQLN4 (IntAct/BioGRID/HPRD) [PMID 16713569]; UCP2 (BIND/BioGRID/HPRD) [PMID 10785390]; UCP3 (BIND/BioGRID/HPRD) [PMID 10785390]; UFL1 (BioGRID) [PMID 32807901]; ULK4 (IntAct/BioGRID) [PMID 21988832]; UNC119 (DIP) [PMID 26455799]; UNC119B (DIP) [PMID 26455799]; UNC79 (BioGRID) [PMID 17353931]; UPF1 (BioGRID) [PMID 23444366]; USO1 (IntAct/BioGRID) [PMID 36931259]; USP11 (BioGRID) [PMID 36490346]; USP22 (IntAct/BioGRID) [PMID 36931259]; USP31 (IntAct/BioGRID) [PMID 36931259]; USP42 (BioGRID) [PMID 20618440]; USP43 (IntAct/BioGRID) [PMID 36931259]; USP54 (IntAct/BioGRID) [PMID 36931259].
YWHAQ interacts with USP6NL (IntAct/BioGRID) [PMID 36931259]; USP8 (IntAct/BioGRID/HPRD) [PMID 15161933, 15324660, 17353931, 23333852, 28514442, 33961781 and 1 more]; UVRAG (IntAct/BioGRID) [PMID 36931259]; VAPA (BioGRID) [PMID 35271311]; VAPB (BioGRID) [PMID 35271311]; VARS1 (BioGRID) [PMID 15161933]; VASH2 (IntAct/BioGRID) [PMID 28514442, 33961781]; VASP (BioGRID) [PMID 20618440]; VCL (BioGRID) [PMID 22863883]; VCP (BioGRID) [PMID 23383273]; VIM (IntAct/BioGRID) [PMID 15161933, 20618440, 36931259]; VIRMA (IntAct/BioGRID) [PMID 15161933, 28514442, 29507755, 33961781, 36931259]; VPS13D (IntAct/BioGRID) [PMID 28514442, 33961781, 36931259]; VRK3 (BioGRID) [PMID 28927264]; VTN (IntAct/BioGRID) [PMID 28514442, 33961781]; WASF2 (BioGRID) [PMID 23444366]; WDR20 (BioGRID) [PMID 23444366]; WDR37 (IntAct/BioGRID) [PMID 28514442, 33961781]; WDR62 (IntAct/BioGRID) [PMID 26496610, 28514442, 33961781, 35271311, 36931259]; WDR76 (BioGRID) [PMID 27248496]; WDR77 (IntAct/HPRD) [PMID 15324660]; WEE1 (IntAct/BioGRID) [PMID 11751453, 15161933, 15964826, 36931259]; WNK1 (IntAct/BioGRID) [PMID 23444366, 36931259]; WNK4 (BioGRID) [PMID 20618440]; WTAP (BioGRID) [PMID 15161933].
YWHAQ interacts with WWC1 (IntAct/BioGRID) [PMID 24366813]; WWC2 (IntAct/BioGRID) [PMID 15161933, 36931259]; WWP1 (BioGRID) [PMID 15161933]; WWP2 (BioGRID) [PMID 25071155, 31048545]; WWTR1 (IntAct/BioGRID) [PMID 21555462, 28514442, 33961781, 36931259]; YAF2 (BioGRID) [PMID 27684187]; YAP1 (IntAct/BioGRID/HPRD) [PMID 12535517, 15161933, 22863277, 24255178, 24366813, 25796446 and 7 more]; YTHDF2 (IntAct/BioGRID) [PMID 36931259]; YWHAB (IntAct/DIP/BioGRID) [PMID 17085597, 20618440, 22863883, 24255178, 26455799, 28514442 and 4 more]; YWHAE (IntAct/DIP/BioGRID) [PMID 17085597, 17979178, 20618440, 20936779, 21988832, 28514442 and 5 more]; YWHAG (IntAct/DIP/BioGRID/HPRD) [PMID 15324660, 17085597, 20618440, 22863883, 26455799, 28514442 and 4 more]; YWHAH (IntAct/DIP/BioGRID) [PMID 17979178, 20618440, 22863883, 26455799, 26496610, 28514442 and 4 more]; YWHAZ (IntAct/DIP/BioGRID) [PMID 20618440, 22863883, 26455799, 26496610, 28514442, 33961781 and 3 more]; ZBTB17 (BioGRID) [PMID 19786833]; ZBTB2 (BioGRID) [PMID 33301849]; ZBTB21 (IntAct/BioGRID) [PMID 28514442, 33961781, 35271311, 36931259]; ZBTB38 (BioGRID) [PMID 29490077]; ZC3H13 (BioGRID) [PMID 15161933]; ZFP36 (BioGRID) [PMID 15014438, 21078877]; ZFP36L1 (IntAct/BioGRID) [PMID 36931259]; ZFP36L2 (IntAct/BioGRID) [PMID 29449217, 36931259]; ZHX2 (BioGRID) [PMID 9092538]; ZNF106 (IntAct/BioGRID) [PMID 36931259]; ZNF146 (IntAct/BioGRID) [PMID 36931259]; ZNF395 (BioGRID) [PMID 33961781].
YWHAQ interacts with ZNF629 (IntAct/BioGRID) [PMID 36931259]; ZNF638 (IntAct/BioGRID) [PMID 28514442, 33961781]; ZNG1B (IntAct/BioGRID) [PMID 17353931]; ZNRF1 (BioGRID) [PMID 22797923]; ZNRF2 (BioGRID) [PMID 22797923, 23444366]; ZRANB1 (BioGRID) [PMID 35944360].
YWHAQ is in a complex with ACTB (CORUM) [PMID 17620012]; API5 (CORUM) [PMID 17620012]; C1QBP (CORUM) [PMID 17620012]; CABIN1 (CORUM) [PMID 15902271]; CALM1 (CORUM) [PMID 15902271]; CALM2 (CORUM) [PMID 15902271]; CALM3 (CORUM) [PMID 15902271]; CDC37 (CORUM) [PMID 14743216]; CKB (CORUM) [PMID 17620012]; DDX39A (CORUM) [PMID 17620012]; EMD (CORUM) [PMID 17620012]; H1-1 (CORUM) [PMID 17620012]; HDGF (CORUM) [PMID 17620012]; HNRNPK (CORUM) [PMID 17620012]; HNRNPL (CORUM) [PMID 17620012]; HNRNPU (CORUM) [PMID 17620012]; HSP90AA1 (CORUM) [PMID 14743216]; HSP90AB1 (CORUM) [PMID 14743216]; HSPA4 (CORUM) [PMID 14743216]; ILF3 (CORUM) [PMID 17620012]; IQGAP1 (CORUM) [PMID 17620012]; LEMD3 (CORUM) [PMID 17620012]; LMNB1 (CORUM) [PMID 17620012]; LSM8 (CORUM) [PMID 17620012]; MAP2K5 (CORUM) [PMID 14743216].
YWHAQ is in a complex with MAP3K3 (CORUM) [PMID 14743216]; MAPT (CORUM) [PMID 15650334]; MARK2 (CORUM) [PMID 14743216]; NMI (CORUM) [PMID 17620012]; PDCD4 (CORUM) [PMID 17620012]; PDRG1 (CORUM) [PMID 14743216]; PFDN2 (CORUM) [PMID 14743216]; RBL2 (CORUM) [PMID 17620012]; SGK1 (CORUM) [PMID 15650334]; SNRPD1 (CORUM) [PMID 17620012]; THRA (CORUM) [PMID 17620012]; TRAF7 (CORUM) [PMID 14743216]; WWTR1 (CORUM) [PMID 21555462]; YWHAB (CORUM) [PMID 14743216]; YWHAE (CORUM) [PMID 14743216, 17620012]; YWHAG (CORUM) [PMID 14743216]; YWHAH (CORUM) [PMID 14743216]; YWHAZ (CORUM) [PMID 14743216].